# ABplapapaa

Organism: Caenorhabditis elegans
Source: WormBase anatomy annotations

embryonic cell

Genes expressed here (8):
- nhr-2 (Nuclear hormone receptor family member nhr-2): uncertain, WBPaper00002779
- hcp-3 (Histone H3-like centromeric protein hcp-3): uncertain, WBPaper00005281
- elt-6 (Transcription factor elt-6): WBPaper00004833
- plx-2 (Plexin-2): WBPaper00029396; WBPaper00040551
- ten-1 (EGF-like domain-containing protein;Teneurin-1;Tox-GHH domain-containing protein): WBPaper00025239
- vab-15 (Homeobox protein vab-15): WBPaper00051514
- vab-1 (Ephrin receptor 1): WBPaper00003020; WBPaper00040551
- egl-18 (Putative transcription factor egl-18): WBPaper00004833

Genes expressed here: WBPaper00040986 (13):
- eor-1 (C2H2-type domain-containing protein;Zinc finger protein)
- ceh-16 (Homeobox protein engrailed-like ceh-16)
- swsn-7 (ARID domain-containing protein;SWI/SNF chromatin remodeling complex subunit swsn-7)
- lin-26 (Transcription factor lin-26)
- cdc-5L (Cell division cycle 5-like protein)
- nhr-171 (Nuclear receptor domain-containing protein)
- C25D7.10 (TPT domain-containing protein)
- ceh-41 (Homeobox domain-containing protein)
- rbm-26 (C3H1-type domain-containing protein;RRM domain-containing protein)
- zip-8 (bZIP transcription factor 8)
- nhr-23 (Nuclear hormone receptor family member nhr-23)
- myrf-2 (Myelin regulatory factor homolog 2, N-terminal)
- moe-3 (CCCH-type zinc finger protein moe-3)

Identifier: WBbt:0006017
Parent terms: is a embryonic cell
